GO term: cellular hypotonic response
Species: Sus scrofa
Database: Gene Ontology annotations
Description: Any process that results in a change in state or activity of a cell (in terms of movement, secretion, enzyme production, gene expression, etc.) as a result of detection of, or exposure to, a hypotonic environment, i.e. an environment with a lower concentration of solutes than the organism or cell.
Identifier: GO:0071476
Synonyms: cellular hypo-osmotic response
Parent terms: is a hypotonic response; is a cellular response to osmotic stress
Aspect: biological process
Evidence codes: IEA electronic annotation; IMP mutant phenotype; ISS sequence or structural similarity

Genes annotated directly (4):
- AQP5 (aquaporin 5): involved in, ISS; IEA
- MYLK (myosin light chain kinase): involved in, IEA
- SLC4A11 (solute carrier family 4 member 11): involved in, IEA
- TRPV4 (transient receptor potential cation channel subfamily V member 4): involved in, IMP (occurs in chondrocyte) PMID:19790068; IMP PMID:24474754
